Progenitor cells, Tibial articular cartilages
Homo sapiens, singleCellBase

Subtypes: Cartilage progenitor cells
Papers: Synovial cell cross-talk with cartilage plays a major role in the pathogenesis of osteoarthritis
Tissue: Tibial articular cartilages

Markers, PMID 32616761 (5):
BIRC5, CENPU, DHFR, UNE2C, STMN1
